SPATA31D3 (Homo sapiens): relations recorded in curated interaction databases

SPATA31D3 interacts with MICA (BioGRID) [PMID 33961781].